PRDM6 (PR/SET domain 6)
Homo sapiens, ChEA3, ARCHS4 co-expression library

Content: the 300 genes whose expression follows the factor's most closely across public RNA-seq samples

Co-expressed genes (300):
TAC4, SPATA2P1, IGLVIV-65, GABRB2, FOXI2, MARCHF3, LRRC1, FAM180B, KASH5, NLRP11, DGKA, LY6G6E, TREML2, TNFRSF13C, FAM27D1, ANKLE1, SHISAL2A, KRTAP10-10, NUP98, CCN5, TFAP4, PPP1R1C, OR5BN2P, NMRK1, SSX7,
RPL23AP35, BEST1, ADRB3, MTCYBP13, CDK15, LRRC74B, LHFPL5, GABRE, RD3, KLHL32, PLCB4, BAG6, USP17L5, BEGAIN, GLP1R, LRFN1, FBXL2, SPATA6, EXOC3L4, LUM, THAP12P9, SSX2B, COL14A1, MAS1LP1, CDH26,
FERD3L, PKNOX1, ARL10, PRDM11, USP17L27, USP17L28, USP17L29, USP17L30, RPS6KL1, KCNK10, SMCO4, FAM27E2, MTCYBP15, SYT2, TCF21, GPX6, CYLC2, ELOCP15, ELOCP8, SHANK1, CYCSP32, PPIC, PHEX, OR6L1P, USP17L14P,
RPF2P2, CMIP, NR2E1, IRS4, GPM6BP3, FAM169BP, OFD1P15Y, MC2R, SCARA5, KLF2P4, ITGA8, HOXD13, RGS9BP, DRC5, WTIP, HNRNPA3P1, SSX13P, COLEC12, UGT1A7, WNT9A, OR13D1, FZD1, OR5BM1P, MTND3P13, RAB40C,
EIF4EP4, RPL23AP81, PPFIBP2, IGHV3-30-2, KANK2, NBPF9, DCN, OR4K12P, RUNDC3B, FAM27E4, HOXD10, PBX1, RPL23AP66, RAB36, MACC1, PABPC1L2A, MEOX2, IGHVIII-67-3, PHF23, BAGE5, MTAP, BMF, RPEP6, FOXC1, ZNF703,
RGR, SLC2A11, LHFPL6, MTND3P22, AMOT, SSX2, AMPD3, ABI3BP, SCAP, OR4S1, PRKXP1, SNED1, GID4, COL3A1, NR2F2, TTC7B, SYTL4, PRG4, FLT1, LPP, MTND4P27, ZSWIM8, CYBRD1, OGN, MTND1P35,
ZNF503, ADAM33, ITGBL1, ADAM32, TMPRSS13, SNRPGP19, FAM120C, RPAP2, VPS36, FMO6P, NHSL2, TNS1, C1QTNF7, SMAGP, FGF10, MIPOL1, BNC2, PTCHD1, ZNF519P1, SLIT3, SLC16A4, TBX4, USP17L24, USP17L25, USP17L26,
CRTAC1, TNXB, LAMA4, NID2, TBC1D12, CD180, PEAK1, CDH11, IL6ST, FOXL2NB, DKK2, CDON, ASTN2, C1QTNF1, LTBP4, USP17L18, NBPF14, EMP2, TBX18, INTU, PUS7L, LTBP3, CHRNA7, PLA2G7, EFHC1,
HNRNPCL1, FBLN1, PMS2P6, NTRK1, OSR2, CHRNA2, BMPER, KRTAP10-3, IGHVIII-44, OR1I1, SPIRE1, EPB41L4A, MS4A2, HOXD11, CPAMD8, KCNJ5, C1S, IGF1, MTCO3P45, C1GALT1C1L, CCDC122, ABCC6, TSHZ2, MFAP4, POFUT3,
MAPK10, GOLGA2P11, CCDC73, LASP1NB, MCM8, SFT2D2, CFAP69, NEDD4, OR5L1, SIX1, OSR1, KLHL15, CYP4V2, ISLR, SLC35A3, VN1R10P, THSD4, ZNF793, PRRX2, ADGRA2, FAT4, ARL17A, REV3L, SULT1B1, MAS1,
DDR2, ONECUT3, JCAD, DDHD1, TBX19, CCDC125, FSIP2, C1R, CEACAM22P, SCGB2B2, CRISPLD2, SH3PXD2A, FRK, GPR173, CSDC2, MTCYBP24, TMEM212, ARHGEF12, SLC47A1, ZNF519, HIGD1AP13, PGM5, PEX12P1, CFAP54, SDK2,
DNAJC10, MEIS2, CCT7P1, TMEM100, MTATP6P30, OR5W2, ZNF711, COL21A1, COPZ2, PROK1, ASAH2B, ADAMTSL3, OR11A1, HYKK, PLEKHH2, KIAA1328, DGKB, DCAKD, RPS15AP10, KCNE4, ADGRD1, POGLUT3, HOXC4, SFRP2, KPNA5
